Streptomyces azureus: curated Gene Ontology annotations
Source: UniProt-GOA
Evidence codes: EXP inferred from experiment

23S rRNA (adenosine(1067)-2'-O-ribose)-methyltransferase activity (molecular function, GO:0030743)
- tsnR (23S rRNA (adenosine(1067)-2'-O)-methyltransferase): enables, EXP PMID:6806287
